regulation of mast cell activation
Rattus norvegicus, Gene Ontology annotations

Any process that modulates the frequency, rate, or extent of mast cell activation.

Identifier: GO:0033003
Parent terms: is a regulation of leukocyte activation
Regulates: regulates mast cell activation
Child terms with annotated genes: negative regulation of mast cell activation (10); positive regulation of mast cell activation (12)
Aspect: biological process
Evidence codes: IMP mutant phenotype; ISO sequence orthology; ISS sequence or structural similarity

Genes annotated directly (3):
- Ptpre (protein tyrosine phosphatase, receptor type, E): involved in, ISO
- Plscr1 (phospholipid scramblase 1): involved in, IMP PMID:18579528
- Lyn (LYN proto-oncogene, Src family tyrosine kinase): involved in, ISS; ISO

Further genes annotated to more specific terms (22):
Timd2 Fer Cd300lf Cftr Cd300lb Milr1 Havcr1 Crlf2 Cnr2 Cd84 Rabgef1 Cd300a Enpp3 Nr4a3 Sphk2 Ptpn6 Cd226 Havcr1l2 Cnr1 Nectin2 Havcr1l1 Tslp
